negative regulation of mitochondrial membrane permeability
Rattus norvegicus, Gene Ontology annotations

Any process that decreases the frequency, rate or extent of the passage or uptake of molecules by the mitochondrial membrane.

Identifier: GO:0035795
Synonyms: negative regulation of transport across mitochondrial membrane
Parent terms: is a regulation of mitochondrial membrane permeability; is a negative regulation of membrane permeability
Child terms with annotated genes: negative regulation of mitochondrial outer membrane permeabilization involved in apoptotic signaling pathway (13); negative regulation of mitochondrial membrane permeability involved in apoptotic process (6)
Aspect: biological process
Evidence codes: IDA direct assay; IEA electronic annotation; IMP mutant phenotype; ISO sequence orthology

Genes annotated directly (3):
- Dynlt1 (dynein light chain Tctex-type 1): involved in, IMP PMID:22164227
- Hk2 (hexokinase 2): involved in, IEA; ISO
- Bcl2l2 (Bcl2-like 2): involved in, IDA PMID:10724126

Further genes annotated to more specific terms (18):
- Acaa2 (acetyl-CoA acyltransferase 2)
- Bak1 (BCL2-antagonist/killer 1)
- Bcl2l1 (Bcl2-like 1)
- Bnip3 (BCL2 interacting protein 3)
- Bok (BCL2 family apoptosis regulator BOK)
- Ckmt1 (creatine kinase, mitochondrial 1)
- Gclc (glutamate-cysteine ligase, catalytic subunit)
- Hspa1a (heat shock protein family A (Hsp70) member 1A)
- Hspa1b (heat shock protein family A (Hsp70) member 1B)
- Ier3 (immediate early response 3)
- Mir106a (microRNA 106a)
- Mir17 (microRNA 17)
- Mpv17l (MPV17 mitochondrial inner membrane protein like)
- Nol3 (nucleolar protein 3)
- Slc25a4 (solute carrier family 25 member 4)
- Slc25a5 (solute carrier family 25 member 5)
- Slc35f6 (solute carrier family 35, member F6)
- Tmem14a (transmembrane protein 14A)
